Alkalihalophilus pseudofirmus OF4: curated Gene Ontology annotations
Source: UniProt-GOA
Evidence codes: IDA direct assay; ISS sequence or structural similarity

plasma membrane (cellular component, GO:0005886)
- cadA (Probable cadmium-transporting ATPase): located in, ISS

NADH dehydrogenase (quinone) (non-electrogenic) activity (molecular function, GO:0050136)
- ndhB (NADH dehydrogenase, NDH-2B): enables, IDA PMID:18359284

P-type cadmium transporter activity (molecular function, GO:0008551)
- cadA: enables, ISS
